Organism: Homo sapiens
Source: miEAA, miRTarBase mature

microRNAs (19):
- hsa-miR-6516-5p
- hsa-miR-7854-3p
- hsa-miR-2467-5p
- hsa-miR-26b-5p
- hsa-miR-5699-3p
- hsa-miR-6884-5p
- hsa-miR-485-5p
- hsa-miR-4635
- hsa-miR-127-5p
- hsa-miR-3662
- hsa-miR-431-5p
- hsa-miR-8485
- hsa-miR-455-3p
- hsa-miR-3975
- hsa-miR-7843-3p
- hsa-miR-197-3p
- hsa-miR-4421
- hsa-miR-1252-3p
- hsa-miR-3188

microRNA set: ALX1
